Compound: ISOSORBIDE MONONITRATE
Species: Homo sapiens
Database: Probes & Drugs

Targets (4):
- GUCY1A1 (guanylate cyclase 1 soluble subunit alpha 1): activator; drug target
- GUCY1A2 (guanylate cyclase 1 soluble subunit alpha 2): activator; drug target
- GUCY1B1 (guanylate cyclase 1 soluble subunit beta 1): activator; drug target
- GUCY1B2 (guanylate cyclase 1 soluble subunit beta 2 (pseudogene)): activator; drug target
